Organism: Homo sapiens
Source: Enrichr library DisGeNET
Set type: genes associated with a disease
Resource: https://www.disgenet.org

Genes (26):
- ACVRL1 (activin A receptor like type 1)
- ADRB1 (adrenoceptor beta 1)
- AGGF1 (angiogenic factor with G-patch and FHA domains 1)
- ARL6IP6 (ARF like GTPase 6 interacting protein 6)
- BMPR1A (bone morphogenetic protein receptor type 1A)
- EDN1 (endothelin 1)
- ENG (endoglin)
- FLT4 (fms related receptor tyrosine kinase 4)
- GDF2 (growth differentiation factor 2)
- GRK2 (G protein-coupled receptor kinase 2)
- KRIT1 (KRIT1 ankyrin repeat containing)
- LCP2 (lymphocyte cytosolic protein 2)
- NES (nestin)
- NRP2 (neuropilin 2)
- PECAM1 (platelet and endothelial cell adhesion molecule 1)
- PIK3CA (phosphatidylinositol-4,5-bisphosphate 3-kinase catalytic subunit alpha)
- RASA1 (RAS p21 protein activator 1)
- SMAD4 (SMAD family member 4)
- SYNE1 (spectrin repeat containing nuclear envelope protein 1)
- TEK (TEK receptor tyrosine kinase)
- TIE1 (tyrosine kinase with immunoglobulin like and EGF like domains 1)
- TSC1 (TSC complex subunit 1)
- VEGFA (vascular endothelial growth factor A)
- VEGFC (vascular endothelial growth factor C)
- WT1 (WT1 transcription factor)
- YES1 (YES proto-oncogene 1, Src family tyrosine kinase)

Set: Vascular anomaly
